Organism: Homo sapiens
Source: Enrichr library Rare Diseases AutoRIF ARCHS4 Predictions
Set type: genes associated with a disease
Resource: https://amp.pharm.mssm.edu/geneshot/

Genes (200):
AC013264.1, ACTR2, ADA2, ADAR, ADCY7, ADGRE5, AKAP13, AKNA, ANPEP, ANXA11, AOAH, APBB1IP, APOL6, ARAP1, ARAP2, ARHGAP25, ARHGAP27, ARHGAP30, ARHGAP4, ARHGAP45, ARHGEF1, ARHGEF18, ARRB2, ATM, ATP2A3,
BTN3A1, BTN3A3, CARD11, CARMIL2, CCDC69, CCDC88B, CCDC88C, CD247, CD3E, CD48, CD53, CDC42SE1, CORO1A, CRYBG1, CSK, CTB-133G6.1, CTDSP1, CTSS, CYLD, CYTH1, CYTH4, CYTIP, DENND1C, DENND2D, DOCK10,
DOCK11, DOCK2, DOCK8, EFHD2, EHBP1L1, ELF4, EMB, EML3, ERAP1, ETS1, EVI2B, FAM107B, FAM53B, FBRS, FGR, FMNL1, FYB1, GBP2, GIMAP5, GIMAP8, GMIP, GNAI2, GPSM3, GRK2, GVINP1,
HCK, HCLS1, HECA, HLA-A, HLA-B, HLA-E, IFI16, IGF2R, IL10RA, IL16, IL17RA, IL4R, IL6R, IRF1, ISY1-RAB43, ITGAL, ITK, JAK1, JAK3, KCNQ1, KDM2A, KHNYN, KIAA0040, KLF13, LAPTM5,
LCP1, LCP2, LRCH4, LY75, LYN, MAN2B1, MBD2, MBNL1, MCL1, MGAT1, MLLT6, MOB3A, MPEG1, MYO1F, MYO1G, MYO9B, NBEAL2, NCKAP1L, NLRC5, P2RY10, P2RY8, PACS1, PARP14, PARVG, PBXIP1,
PIK3AP1, PIK3CD, PIK3CG, PIK3R5, PLCB2, PLEKHA2, PPM1M, PRKCD, PRKCH, PSD4, PTK2B, PTPN6, PTPRC, RAPGEF1, RASA3, RASAL3, RASGRP2, RASSF5, RBL2, RIN3, RIPOR2, RNF213, RP11-488L18.4, RPS6KA1, RUNX3,
SAMHD1, SASH3, SECTM1, SELENOP, SELPLG, SEPTIN9, SH3BP1, SLFN5, SMAP2, SMCR8, SP100, SP140, SSH2, ST6GAL1, STAT2, STAT5B, STAT6, STK4, SUN2, SUSD6, SYNE3, TAGAP, TAP1, TBC1D10C, TBC1D2B,
TCF7, TCIRG1, TEP1, TGFB1, TGFBR2, TGOLN2, THEMIS2, TLN1, TMC6, TMC8, TMEM127, TNFRSF14, TNFRSF1B, TRAF3IP3, TRANK1, TRAPPC10, TRIM22, TTC7A, TXNIP, VASP, VIPR1, VSIR, WAS, WIPF1, ZAP70

Gene list: Fetal thalidomide syndrome
